abnormal lobule simplex morphology
Mus musculus, Mouse Genome Informatics, Mammalian Phenotype annotations of single-gene genotypes

any structural anomaly in the lobule in the hemispheric region of the cerebellar cortex located between the culmen lobules 4 and 5 and the anisform lobule in rodents

Identifier: MP:0010005
Synonyms: abnormal LS morphology; abnormal simple lobule morphology
Parent terms: is a abnormal cerebellum hemisphere lobule morphology

Genes whose perturbation gives this phenotype (2):
- Rogdi (rogdi homolog): Rogdi<tm1.2Ics>/Rogdi<tm1.2Ics> PMID:38172607
- Chd7 (chromodomain helicase DNA binding protein 7): Chd7<Gt(XK403)Byg>/Chd7<+> PMID:29168327
